GO term: mitotic recombination-dependent replication fork processing
Species: Nakaseomyces glabratus CBS 138
Database: Gene Ontology annotations
Description: Replication fork processing that includes recombination between DNA near the arrested fork and homologous sequences. Proteins involved in homologous recombination are required for replication restart.
Identifier: GO:1990426
Synonyms: homologous recombination-dependent replication fork processing; mitotic recombination involved in collapsed replication fork processing; mitotic recombination involved in recovery from replication fork arrest; mitotic recombination involved in recovery from replication fork stalling
Parent terms: is a replication fork processing; is a mitotic DNA replication maintenance of fidelity
Aspect: biological process
Evidence codes: IEA electronic annotation

Genes annotated directly: acts upstream of or within, IEA (8):
CAGL0G02211g CAGL0I05544g CAGL0J06512g CAGL0K05731g CAGL0L03454g CAGL0L11198g RAD50 RPN10
